# Mitochondrial complex II assembly

Organism: Homo sapiens
Source: Harmonizome dataset WikiPathways Pathways 2024
Set type: pathway
Association: protein-pathway associations from curated pathways
Measurement: association by literature curation

Genes (8):
SDHAF1, SDHAF3, SDHB, SDHAF4, SDHA, SDHAF2, SDHC, SDHD

Link: https://www.wikipathways.org/pathways/WP4920.html
